# advanced sleep phase syndrome 1

Organism: Homo sapiens
Source: Alliance of Genome Resources disease annotations
Evidence codes: IAGP association of genotype and phenotype; IEA electronic annotation

An advanced sleep phase syndrome that has material basis in heterozygous mutation in the PER2 gene on chromosome 2q37.

Associated genes (1):
- PER2 (period circadian regulator 2): implicated, IAGP | implicated via orthology, IEA based on Per2 (Mmu)

Identifier: DOID:0110011
Synonyms: familial advanced sleep phase syndrome 1; FASPS1; PER2-RELATED CONDITION
Parent terms: is a advanced sleep phase syndrome
